Organism: Homo sapiens
Source: Enrichr library Rare Diseases AutoRIF ARCHS4 Predictions
Set type: genes associated with a disease
Resource: https://amp.pharm.mssm.edu/geneshot/

Genes (200):
ABCA2, ABR, ACAP3, ADAM11, ADGRB2, AGAP2, AGAP3, ANAPC2, ARF3, ARHGEF11, ARHGEF2, ARL8A, ASPNAT, ATN1, ATP1A3, ATP2B2, ATXN7L3, B3GAT1, B4GALT5, BCL2L2, BRSK1, CA11, CABP1, CADM3, CALM3,
CAMK2A, CAMKK2, CAMTA2, CCAR2, CD68, CDC42BPB, CHMP4B, CHRM1, CIC, CLIP2, CLPTM1, CLSTN3, CMTR1, CNTNAP1, CPLX1, CPLX2, CTSZ, DAGLA, DCTN1, DENND5A, DGKZ, DLG4, DNAJB2, DNAJC5, DNM1,
EPB41L3, FAIM2, FAM163B, FAM168A, FAM168B, FBXL16, FBXL19, FBXO41, FOXO4, GABBR1, GABRD, GAK, GAS7, GDI1, GIT1, GNB1, GPRC5B, GRIN1, GRINA, HCN2, HIRA, IDS, IGF2R, IGSF8, ILRUN,
INF2, IQSEC1, IQSEC2, ITPK1, KCNAB2, KCNC3, KCNH3, KCNJ10, KCNJ9, KCTD2, KDM5C, KIAA0513, KIF1A, KIF5A, KLC2, KLF13, LAMP1, LGI3, LMTK3, LYNX1, MAFG, MAN2B1, MAP3K10, MAPK8IP1, MAPK8IP3,
MGAT1, MINK1, MPRIP, MTSS2, MTURN, MYO9B, NACC2, NCDN, NCOR2, NCS1, NDRG2, NEURL4, NGEF, NOP9, NPTXR, NRGN, NRXN2, NUCB1, OGFR, OGFRL1, PACSIN1, PACSIN2, PCDHGC5, PDXK, PDZD4,
PFKFB3, PHRF1, PHYHIP, PI4KA, PIP5K1C, PKD1, PLEKHB1, PLEKHM2, PNMA8B, PNPLA6, PPARD, PPP1R12C, PPP1R9B, PPP2R2C, PPP3R1, PRKAR1B, PRPF8, PRRC2A, PSAP, RAB35, RALGDS, RANGAP1, RAP1GAP, RAPGEF1, REXO1,
RP5-1187M17.10, RPH3A, RPTOR, SBF1, SCAF1, SEPTIN5, SIRPA, SLC12A5, SLC17A7, SLC25A18, SLC25A23, SLC6A17, SMG5, SNCB, SNPH, SPRYD3, SPTAN1, SPTBN4, SRXN1, STX1B, SUPT6H, SYN1, SYN2, TAOK2, TBC1D9B,
TEF, TFE3, THRA, TLN1, TMEM127, TMEM151B, TMEM63B, TNIP1, TNK2, TOLLIP, TOM1, TPCN1, TPPP, TRAPPC10, UPF1, USF2, USP12, WBP2, WNK1, XAB2, YWHAG, YWHAH, ZC3H7B, ZDHHC5, ZNF592

Set: Huntington disease
